microRNA set: negative regulation of T cell receptor signaling pathway
Species: Homo sapiens
Database: miEAA, miRPathDB GO Biological process mature

microRNAs (1):
hsa-miR-1180-3p
